cyto
Homo sapiens, Harmonizome dataset GeneRIF Biological Term Annotations

Set type: biological term
Association: gene-biological term associations from literature-supported statements describing functions of genes
Measurement: association by literature curation

Genes (7):
VDAC1, CYP17A1, DIABLO, NQO1, CYCS, XIAP, CASP3
